Organism: Xenopus tropicalis
Source: Gene Ontology annotations
Aspect: molecular function
Evidence codes: IBA biological aspect of ancestor; ISS sequence or structural similarity

Genes annotated directly (1):
- loxl2 (lysyl oxidase like 2): enables, ISS

Genes annotated directly: enables, IBA (10):
itln1, LOC100485079, selp, cgl.2, LOC101732154, chid1, itln2, LOC100127565, itln1al, LOC100127857

Further genes annotated to more specific terms (4):
lgals3, LOC100496148, lgals1, LOC116406955

GO term: oligosaccharide binding
Binding to an oligosaccharide, a molecule with between two and (about) 20 monosaccharide residues connected by glycosidic linkages.
Identifier: GO:0070492
Parent terms: is a carbohydrate binding
Child terms with annotated genes: disaccharide binding (4)
